GO term: response to iron ion starvation
Species: Arabidopsis thaliana
Database: Gene Ontology annotations
Description: Any process that results in a change in state or activity of a cell or an organism (in terms of movement, secretion, enzyme production, gene expression, etc.) as a result of a starvation stimulus, deprivation of iron ion.
Identifier: GO:1990641
Parent terms: is a response to metal ion starvation
Aspect: biological process
Evidence codes: IDA direct assay; IEA electronic annotation; IEP expression pattern; IMP mutant phenotype

Genes annotated directly (18):
- ABCG37 (pleiotropic drug resistance 9): involved in, IEP PMID:24015802; IMP PMID:24015802; IMP PMID:28623273
- ACO1: involved in, IEP PMID:17437406
- ACO2: involved in, IEP PMID:17437406
- AT1G47395 (uncharacterized protein): acts upstream of or within, IEP PMID:30032190
- AT1G47400 (uncharacterized protein): acts upstream of or within, IEP PMID:30032190
- AT1G78830 (Curculin-like (mannose-binding) lectin family protein): acts upstream of or within, IMP PMID:35346040
- AT2G30766 (uncharacterized protein): acts upstream of or within, IEP PMID:30032190
- AT3G07700 (Protein kinase superfamily protein): involved in, IEP PMID:24117441
- AT3G13610 (2-oxoglutarate (2OG) and Fe(II)-dependent oxygenase superfamily protein): involved in, IEP PMID:23735511; IMP PMID:24246380
- ATH13 (ABC2 homolog 13): involved in, IEP PMID:24117441
- BGLU42 (beta glucosidase 42): involved in, IMP PMID:25138267
- CGLD27 (DUF1230 family protein (DUF1230)): involved in, IEP PMID:23043051; IMP PMID:23043051; IEP PMID:23888164
- HOS10 (high response to osmotic stress 10): involved in, IEP PMID:38211736
- LAC12 (laccase 12): involved in, IEP PMID:34707625
- MYB10 (myb domain protein 10): involved in, IEP PMID:24278034; IMP PMID:24278034; IEA
- MYB72 (myb domain protein 72): involved in, IMP PMID:18088336; IEP PMID:24278034; IMP PMID:24278034; IMP PMID:25138267; 1 more
- NAC100 (NAC domain containing protein 100): involved in, IDA PMID:35285505
- PERK13 (root hair specific 10): involved in, IEP PMID:34620427
